# 19797726-SuppTable1b

Organism: Homo sapiens
Source: Harmonizome dataset GeneSigDB Published Gene Signatures
Set type: PubMedID
Association: gene-PubMedID associations by PubMedID of publication reporting gene signature
Measurement: association by data aggregation

Genes (384):
ABCA1, ABHD5, ACBD5, ACP2, ACSL1, ADAP2, ADIPOR1, ADM, AGTRAP, AKR1A1, ALDH1A1, ALDH3B1, ANKRD22, AOAH, AP1S2, AP2S1, APOBEC3A, APOL3, APOL6, ARHGAP18, ARRB1, ASAH1, ATP6AP2, ATP6V0A1, ATP6V0B,
ATP6V0C, ATP6V0E1, ATP6V1B2, B4GALT5, BATF2, BID, BLVRB, BRI3, BST1, C17orf58, C1QA, C1QB, C1QC, C2, C3AR1, CASP5, CAST, CCL8, CCR1, CCRL2, CD14, CD163, CD274, CD300C, CD300LF,
CD33, CD38, CD47, CD63, CD74, CD80, CD86, CEBPB, CELF6, CENPA, CHMP5, CLEC12A, CLN3, CMKLR1, COMMD9, CPD, CPNE8, CREG1, CSF1R, CSF3R, CSTB, CTBS, CTNNA1, CTSA, CTSB,
CTSD, CTSL, CTSLP6, CTSS, CXCL10, CXCL16, CYB5A, CYBA, CYBB, CYSTM1, DCTN4, DECR1, DERA, DLL1, DMXL2, DNAJC25, DNASE1L1, DNPEP, DOCK4, DPYD, DSE, DUSP3, DYNLT1, DYSF, EFHD2,
EMC7, EMILIN2, EPB41L3, ERLIN1, ERO1A, ERP44, EXOC5, FAM20A, FAR2, FCER1G, FCGR1A, FCGR3B, FCHO2, FERRY3, FGD6, FGL2, FKBP15, FNIP2, FOSL2, FPR1, FPR2, FTH1, FUCA2, FUT4, FZD1,
GALC, GBP1, GBP5, GCH1, GLIPR2, GLMP, GLRX, GLUL, GNS, GPD2, GPR137B, GPR84, GRIN3A, GRN, GSTO1, GYG1, GZMA, GZMH, HAVCR2, HCK, HEXB, HK3, HNMT, HSBP1P2, HSD17B14,
HTATIP2, ICAM1, IDH1, IDO1, IFI27, IFI35, IFI6, IFIT3, IFNAR1, IFNGR2, IL15RA, IL18BP, IL1RN, INSIG2, IRAK3, ITFG1, KCNE3, KCNJ10, KCNMA1, KMO, LACTB, LAMP2, LAP3, LGALS3, LGALS3BP,
LGALS8, LILRB1, LILRB2, LILRP1, LIMK2, LOXL3, LPCAT2, LRP1, LRRC25, LTBR, M6PR, MACROH2A1, MCMBP, MCTP1, ME1, MEGF9, MFSD1, MGAT1, MGLL, MICU1, MITF, MKNK1, MNDA, MOSPD2, MOV10,
MPND, MPP1, MRAS, MS4A4A, MSR1, MSRB1, MSRB2, MT1E, MT1F, MT1G, MT1HL1, MT1M, MT1X, MVB12B, MXD1, MYDGF, MYOF, NAGA, NAGLU, NAMPT, NANS, NBN, NCF2, NCOA4, NECTIN2,
NFE2L2, NHLRC3, NINJ1, NLRC4, NPC2, NPL, NR1H3, NRP2, OSTM1, OTULINL, P2RX4, P2RY6, P4HA1, PCBD1, PDCD1LG2, PDE4DIP, PDXK, PDZD11, PFKFB3, PFKFB4, PGD, PICALM, PIGT, PILRA, PLAUR,
PLBD1, PLD3, PLEKHB2, PLEKHG3, PLIN3, PLOD1, PLOD3, PLSCR1, PLXDC2, PLXNC1, PNKD, PRDX1, PRXL2A, PSAP, PSTPIP2, PTAFR, PTGER2, PXDC1, PYCARD, RAB18, RAB1A, RAB20, RAB31, RAB39A, RAB5IF,
RAB7A, RALB, RAP2B, RAPGEF2, RASSF4, RBM47, RDX, REEP4, RGL1, RHEB, RHOU, RILP, RIN2, RNF114, RNF13, RNF130, RNF135, RNF144B, RNF149, RNF19B, RNF217, RNPEP, RRAGD, S100A11, S100A8,
S100A9, SAMSN1, SAT1, SCARB2, SCPEP1, SDCBP, SDHB, SECTM1, SERPINA1, SERPING1, SFN, SFXN3, SGK3, SH3BP2, SH3GLB1, SIGLEC7, SIGLEC9, SIRPA, SIRPB1, SLAMF8, SLC15A3, SLC17A5, SLC1A3, SLC30A1, SLC31A1,
SLC31A2, SLC35F5, SLC38A6, SLC39A11, SLC39A8, SLC43A3, SLC49A4, SLC66A3, SLC7A7, SLC8A1, SNX10, SOD2, SORT1, SPG21, SQOR, STARD3NL, STAT1, STOM, STX12, SUCNR1, SYS1, TBXAS1, TFEC, THEMIS2, TIMP2,
TK2, TLR1, TLR2, TLR4, TLR8, TMBIM1, TMED7, TMEM135, TMEM144, TMEM205, TMEM51, TMEM86A, TMSB10, TMT1B, TNFAIP2, TNFAIP6, TNFSF10, TNFSF13B, TP53INP2, TPD52L2, TSHZ3, TSPAN4, TXN, TYROBP, UBAC1,
UBC, UBE2D4, VAMP5, VAMP8, VAT1, VSIG4, YIF1B, YIPF1, ZNF438

Study: PMID:19797726
Link: http://genesigdb.org/genesigdb/signaturedetail.jsp?signatureId=19797726-SuppTable1b
